DHRS4-AS1
Homo sapiens, Enrichr library lncHUB lncRNA Co-Expression

Set type: genes whose expression correlates most with the named gene across public RNA-seq samples
Resource: https://amp.pharm.mssm.edu/lnchub/

Genes (100):
- PCK2 (phosphoenolpyruvate carboxykinase 2, mitochondrial)
- ECI2 (enoyl-CoA delta isomerase 2)
- PRODH2 (proline dehydrogenase 2)
- GLYATL1 (glycine-N-acyltransferase like 1)
- ERI2 (ERI1 exoribonuclease family member 2)
- AP5M1 (adaptor related protein complex 5 subunit mu 1)
- FMO4 (flavin containing dimethylaniline monoxygenase 4)
- NUBPL (NUBP iron-sulfur cluster assembly factor, mitochondrial)
- RNF212B (ring finger protein 212B)
- PIGV (phosphatidylinositol glycan anchor biosynthesis class V)
- CMBL (carboxymethylenebutenolidase homolog)
- MMUT (methylmalonyl-CoA mutase)
- BPHL (biphenyl hydrolase like)
- MCEE (methylmalonyl-CoA epimerase)
- LDHD (lactate dehydrogenase D)
- SLC39A9 (solute carrier family 39 member 9)
- GATM (glycine amidinotransferase)
- AGMAT (agmatinase (putative))
- ACAT1 (acetyl-CoA acetyltransferase 1)
- ACOT2 (acyl-CoA thioesterase 2)
- MIA2 (MIA SH3 domain ER export factor 2)
- CHDH (choline dehydrogenase)
- SUOX (sulfite oxidase)
- PPM1A (protein phosphatase, Mg2+/Mn2+ dependent 1A)
- ALDH6A1 (aldehyde dehydrogenase 6 family member A1)
- EPHX2 (epoxide hydrolase 2)
- ACOX2 (acyl-CoA oxidase 2)
- SUCLG1 (succinate-CoA ligase GDP/ADP-forming subunit alpha)
- TMEM192 (transmembrane protein 192)
- PANK1 (pantothenate kinase 1)
- ZMYND12 (zinc finger MYND-type containing 12)
- ZNF396 (zinc finger protein 396)
- PNPO (pyridoxamine 5'-phosphate oxidase)
- TOM1L1 (target of myb1 like 1 membrane trafficking protein)
- DMGDH (dimethylglycine dehydrogenase)
- USP30 (ubiquitin specific peptidase 30)
- SYNJ2BP (synaptojanin 2 binding protein)
- MTARC2 (mitochondrial amidoxime reducing component 2)
- ABHD14A-ACY1 (ABHD14A-ACY1 readthrough)
- ACOT1 (acyl-CoA thioesterase 1)
- SCP2 (sterol carrier protein 2)
- ACOT4 (acyl-CoA thioesterase 4)
- BBOF1 (basal body orientation factor 1)
- DHRS4L2 (dehydrogenase/reductase 4 like 2)
- ECHDC3 (enoyl-CoA hydratase domain containing 3)
- ACY1 (aminoacylase 1)
- DNAJC16 (DnaJ heat shock protein family (Hsp40) member C16)
- L2HGDH (L-2-hydroxyglutarate dehydrogenase)
- BHMT (betaine--homocysteine S-methyltransferase)
- AR (androgen receptor)
- PTGR2 (prostaglandin reductase 2)
- PRDX3 (peroxiredoxin 3)
- SUCLG2 (succinate-CoA ligase GDP-forming subunit beta)
- AKR7A3 (aldo-keto reductase family 7 member A3)
- DBT (dihydrolipoamide branched chain transacylase E2)
- AGXT2 (alanine--glyoxylate aminotransferase 2)
- ACADM (acyl-CoA dehydrogenase medium chain)
- SFXN2 (sideroflexin 2)
- ETFDH (electron transfer flavoprotein dehydrogenase)
- DHRS4 (dehydrogenase/reductase 4)
- QNG1 (Q-nucleotide N-glycosylase 1)
- BKGD (beta-keto-L-gulonate decarboxylase)
- EAPP (E2F associated phosphoprotein)
- PLA2G12A (phospholipase A2 group XIIA)
- TMBIM6 (transmembrane BAX inhibitor motif containing 6)
- APOOL (apolipoprotein O like)
- TEX56P (testis expressed 56, pseudogene)
- BCKDHB (branched chain keto acid dehydrogenase E1 subunit beta)
- TM9SF1 (transmembrane 9 superfamily member 1)
- PBLD (phenazine biosynthesis like protein domain containing)
- KLHDC2 (kelch domain containing 2)
- NUDT12 (nudix hydrolase 12)
- HOMEZ (homeobox and leucine zipper encoding)
- ETNK2 (ethanolamine kinase 2)
- ASB13 (ankyrin repeat and SOCS box containing 13)
- ALDH4A1 (aldehyde dehydrogenase 4 family member A1)
- ACSM2B (acyl-CoA synthetase medium chain family member 2B)
- PEX19 (peroxisomal biogenesis factor 19)
- SLC27A2 (solute carrier family 27 member 2)
- DPYS (dihydropyrimidinase)
- BCDIN3D (BCDIN3 domain containing RNA methyltransferase)
- EHHADH (enoyl-CoA hydratase and 3-hydroxyacyl CoA dehydrogenase)
- GMPR2 (guanosine monophosphate reductase 2)
- ALDOB (aldolase, fructose-bisphosphate B)
- HAO2 (hydroxyacid oxidase 2)
- ACADSB (acyl-CoA dehydrogenase short/branched chain)
- BTD (biotinidase)
- SMIM14 (small integral membrane protein 14)
- DAO (D-amino acid oxidase)
- WDR31 (WD repeat domain 31)
- PCCB (propionyl-CoA carboxylase subunit beta)
- DTWD2 (DTW motif tRNA-uridine aminocarboxypropyltransferase 2)
- GPHN (gephyrin)
- HADH (hydroxyacyl-CoA dehydrogenase)
- FTCDNL1 (formiminotransferase cyclodeaminase N-terminal like)
- DCAF11 (DDB1 and CUL4 associated factor 11)
- CYP4A11 (cytochrome P450 family 4 subfamily A member 11)
- GLYAT (glycine-N-acyltransferase)
- PCK1 (phosphoenolpyruvate carboxykinase 1)
- PNPLA4 (patatin like domain 4, phospholipase and triacylglycerol lipase)
